HOXA9
Homo sapiens, Harmonizome dataset Pathway Commons Protein-Protein Interactions

homeobox A9. In vertebrates, the genes encoding the class of transcription factors called homeobox genes are found in clusters named A, B, C, and D on four separate chromosomes. Expression of these proteins is spatially and temporally regulated during embryonic development. This gene is part of the A cluster on chromosome 7 and encodes a DNA-binding transcription factor which may regulate gene expression, morphogenesis, and differentiation. This gene is highly similar to the abdominal-B (Abd-B) gene of Drosophila. A specific translocation event which causes a fusion between this gene and the NUP98 gene has been associated with myeloid leukemogenesis. Read-through transcription exists between this gene and the upstream homeobox A10 (HOXA10) gene.[provided by RefSeq, Mar 2011] (NCBI Entrez Gene Database, 3205)

Link: http://www.ncbi.nlm.nih.gov/gene/3205
Set type: interacting protein
Association: protein-protein associations from low-throughput or high-throughput protein-protein interaction data
Measurement: association by data aggregation

Genes (190):
ABL1, ACTR1A, ALYREF, ANAPC10, ANXA2, AP3B1, ARCN1, ARL1, ARL8B, ASF1A, ASH2L, BACH1, BCAS2, BCL7C, BET1, C1orf35, CAD, CAMSAP3, CCDC59, CDC23, CDC42, CDK2, CELF2, CEP55, CFL1,
CHAF1A, CLASP1, CNOT12, COA5, COL1A1, COX5B, CPSF6, CREBBP, CSE1L, CTPS1, CUL2, CUL4A, DAZAP1, DES, DNAJA2, DNAJC9, DYNLL2, ESS2, FIP1L1, FIS1, FLYWCH1, GATAD2A, GCN1, GFAP, GIPC1,
GNL3L, GSTP1, GTSE1, H1-3, HDAC1, HEY1, HIKESHI, HMGB1, HMMR, HNRNPA1, HOXB9, HOXC8, HOXC9, HSP90AA1, IER3IP1, IPO5, JUN, KLF16, LDHB, LENG1, LSM14A, LSM2, MAP7D2, MARCKS, MARK2,
MAZ, MED30, MED8, MEIS1, MEIS2, MKI67, MSANTD4, MSX1, MYH10, MYL12A, MYL6, MZT2B, NACA, NCOR1, NEFM, NFKBIA, NUP155, NUP50, PBX1, PBX2, PBX3, PDCD6, PDCD7, PLS3, PLSCR1,
POLR2A, PPIL1, PRC1, PRMT1, PRMT5, PRPF19, PRPF31, PTBP3, RAB10, RAB1A, RAB23, RAB8B, RABAC1, RAC3, RAE1, RAN, RBFOX2, RBM39, RBPMS, RCBTB1, RER1, RNPC3, RPL11, RPL30, RPL35A,
RPL38, RPRD1A, RPS10, RPS11, RPS14, RPS19BP1, RPS27, RPS28, RPS4X, RPS7, SACK1D, SEC16A, SEC24B, SEPTIN9, SERPINE1, SF3B5, SKA3, SMAD2, SMAD4, SMARCA5, SMARCB1, SNAP29, SNRNP35, SNRPA, SNRPE,
SNX3, SRI, SRP19, SSBP1, SSRP1, SUZ12, TAF15, TARDBP, TERF2, TF, TFCP2, THOC2, TIA1, TIMM44, TMED10, TMPO, TNPO1, TNPO2, TNRC6C, TOPBP1, TP53, TRIM33, TRIP11, TRIP6, TUBA1A,
TUBA1C, TUBB, TXN, UBC, UPF1, UPF2, VAT1, WDR41, WDR48, XPO1, XPO5, YIPF1, YKT6, ZMAT5, ZNF768
